# Integrin alpha4-beta1 complex

Organism: Homo sapiens
Source: Enrichr library Jensen COMPARTMENTS
Set type: proteins located in a subcellular compartment
Resource: http://compartments.jensenlab.org/

Genes (185):
TNFRSF12A, LYN, PCLAF, FCGR3A, THPO, CXCL13, CCL24, ITGAM, RPS5, CD33, CR2, DOCK2, ITGA2B, IL1B, FUT4, NCAM1, TFRC, SYK, SELL, ADAM28, CD40, CD48, IL1A, CSF2, SELE,
ITGA4, ACKR4, SDC1, CD27, IL2, ITGAL, VAV1, VEGFA, ICAM4, JAML, ARMCX1, SDC4, ITGA6, IFNA1, VTN, CD74, FCGR1A, LAMA3, CEACAM8, IL2RB, PTPRC, IL6, IL13, CD8A, FCGR3B,
CCL21, GYPA, BEND3, THBS2, JAM2, IL17A, CD79A, CD47, SNORD118, AKT1, VCAM1, B3GAT1, IL2RA, GPR17, CXCL9, NTAN1, PROM1, ALCAM, CD82, DEFB105A, CXCL8, PSMA7, CD68, THY1, CCR3,
PMCH, TNFRSF6B, CCR5, SPP1, CD19, ITGB7, EPX, CXCR4, CXCL10, ESAM, CTLA4, MMP2, CSHL1, HBA1, RRAS, CD40LG, IL4, HECA, ALB, BCAM, TK1, CCL4, PCDHGB7, TNFRSF4, CD9,
ICAM1, CD53, CCR2, MOG, CD4, ICAM3, FLT1, CXCR3, CD44, ITGB1, DEFB105B, MBP, CX3CR1, CD80, CCL4L1, IFNG, DDX41, PLEK2, TGFB1, CXCR5, CXCL12, MME, IGBP1, CD81, ICAM2,
RASGRP4, TSPAN1, IL17F, IL7, SELP, IL3, CCL2, ITGAV, CD86, CCL5, CCL11, CCR7, CD37, ITGA5, CSF3, CCR9, CADM1, TNFRSF1A, TNC, IL10, ITGA1, ITGB3, MMP9, ITGA2, CD38,
SELPLG, PTK2, IL5, KITLG, CD34, PDXK, CCL3, FLT3, ANPEP, ACKR2, CD58, TLN1, TNF, KIT, CD5, CCL25, CD69, IFNB1, ITGB2, ITGA3, WDR76, CD2, MIA, ITGAX, SPN,
CD151, RALGDS, TNFSF15, RAP1GAP, RNASE2, MADCAM1, CXCR1, CD52, PTK2B, CLEC2D
